# GO0021707 cerebellar granule cell differentiation

Organism: Mus musculus
Source: miEAA, miRWalk GO mature

microRNAs (12):
mmu-miR-181a-5p, mmu-miR-324-3p, mmu-miR-124-3p, mmu-miR-297a-5p, mmu-miR-149-5p, mmu-miR-7b-5p, mmu-miR-301b-3p, mmu-let-7b-5p, mmu-miR-26a-5p, mmu-miR-19b-3p, mmu-miR-190a-5p, mmu-miR-758-3p
